# p-Anisidine

Organism: Homo sapiens
Source: DSigDB
Evidence: PubChem bioassay activity

Targets (2):
- AHR (aryl hydrocarbon receptor): AhR Potency (uM) 66.5702 uM
- ESR1 (estrogen receptor 1): Potency 71.8809 uM
